Organism: Candida tropicalis MYA-3404
Source: Gene Ontology annotations
Aspect: biological process
Evidence codes: IEA electronic annotation

Genes annotated directly: acts upstream of or within, IEA (16):
- BMS1 (GTPase)
- CTRG_00261 (guanine nucleotide exchange factor)
- CTRG_00375 (RNA-binding snoRNP assembly protein)
- CTRG_02311 (RNA binding protein)
- GAR1 (H/ACA snoRNP pseudouridylase subunit)
- MRT4 (Mrt4p)
- NEP1 (18S rRNA pseudouridine methyltransferase)
- PES1
- RCL1 (rRNA-processing endoribonuclease)
- RLP24
- RPL82 (60S ribosomal protein eL8)
- RPL8B (60S ribosomal protein eL8)
- RPP0 (60S ribosomal protein uL10)
- RRS1 (Rrs1p)
- TSR1 (Tsr1p)
- UBI3 (ubiquitin-ribosomal 40S subunit protein S31 fusion protein)

Further genes annotated to more specific terms (21):
DIM1 CTRG_01418 CTRG_05878 NIP7 CTRG_00381 SPB1 SEN1 UTP21 CTRG_00358 DCR1 MPP10 CTRG_03113 UTP13 CTRG_04946 HAS1 CTRG_05688 ERB1 WAL1 POP4 CTRG_00764 NOP1

GO term: ribosome biogenesis
A cellular process that results in the biosynthesis of constituent macromolecules, assembly, and arrangement of constituent parts of ribosome subunits; includes transport to the sites of protein synthesis.
Identifier: GO:0042254
Synonyms: ribosome biogenesis and assembly
Parent terms: is a ribonucleoprotein complex biogenesis
Child terms with annotated genes: rRNA processing (18); ribosome assembly (3); ribosomal large subunit biogenesis (1); ribosomal small subunit biogenesis (2)
